Pathway: Hydroxyzine H1-Antihistamine Action
Species: Rattus norvegicus
Database: SMPDB, Enrichment Map gene sets
Identifier: SMP0058936
Note: members projected from human orthologs

Genes (7):
- Gnaq (G protein subunit alpha q)
- Prkcb (protein kinase C, beta)
- Nfkb1 (nuclear factor kappa B subunit 1)
- Plcb1 (phospholipase C beta 1)
- Hrh1 (histamine receptor H 1)
- Itpr1 (inositol 1,4,5-trisphosphate receptor, type 1)
- Gnb1 (G protein subunit beta 1)
